# EIF4A1P9

Organism: Homo sapiens
Source: miEAA, NPInter mature

microRNAs (11):
hsa-miR-184, hsa-miR-371a-3p, hsa-miR-378a-5p, hsa-miR-378b, hsa-miR-378c, hsa-miR-378d, hsa-miR-378e, hsa-miR-378f, hsa-miR-378h, hsa-miR-378i, hsa-miR-422a
